# trans-synaptic signaling

Organism: Rattus norvegicus
Source: Gene Ontology annotations
Aspect: biological process
Further genes annotated only to more specific terms: 391
Evidence codes: IEA electronic annotation; ISO sequence orthology

Cell-cell signaling in either direction across the synaptic cleft.

Genes annotated directly (1):
- Ptprd (protein tyrosine phosphatase, receptor type, D): involved in, IEA; ISO

Genes annotated directly: involved in, ISO (4):
- Igsf11 (immunoglobulin superfamily, member 11)
- Fgf22 (fibroblast growth factor 22)
- Ptprs (protein tyrosine phosphatase, receptor type, S)
- Nrxn3 (neurexin 3)

Identifier: GO:0099537
Parent terms: is a synaptic signaling
Child terms with annotated genes: anterograde trans-synaptic signaling (368); retrograde trans-synaptic signaling (8); trans-synaptic signaling by BDNF (4); trans-synaptic signaling by lipid (5); trans-synaptic signaling by soluble gas (1); trans-synaptic signaling by trans-synaptic complex (15); trans-synaptic signaling, modulating synaptic transmission (22)
